Organism: Mus musculus
Source: Alliance of Genome Resources disease annotations
Evidence codes: IEA electronic annotation

Associated genes (10):
- Gpx1 (glutathione peroxidase 1): implicated via orthology, IEA based on GPX1 (Hsa)
- Gfi1b (growth factor independent 1B): marker via orthology, IEA based on GFI1B (Hsa)
- F3 (coagulation factor III, tissue factor): marker via orthology, IEA based on F3 (Hsa)
- Mecom (MDS1 and EVI1 complex locus): implicated via orthology, IEA based on MECOM (Hsa)
- Cd36 (CD36 molecule): marker via orthology, IEA based on CD36 (Hsa)
- Jak2 (Janus kinase 2): implicated via orthology, IEA based on JAK2 (Hsa)
- Mthfr (methylenetetrahydrofolate reductase): implicated via orthology, IEA based on MTHFR (Hsa)
- Fgfr1 (fibroblast growth factor receptor 1): implicated via orthology, IEA based on FGFR1 (Hsa)
- Etv6 (ets variant 6): implicated via orthology, IEA based on ETV6 (Hsa)
- Cbl (Cbl proto-oncogene): implicated via orthology, IEA based on CBL (Hsa)

Further genes annotated to more specific terms (189):
Cyp2d9, Cbx7, Gata1, Mir155, Cyp2d26, Gpx3, Ncor2, Cdkn1b, Xrcc3, Myb, Calr, Pon1, Fgg, Gsr, Il10, Cyp3a59, Ncstn, Flt3, Nf1, Xpo5, Flt3l, Chi3l1, Ddx41, Nox1, Tnfrsf17,
Asxl1, E2f1, Cd40, Gab2, Pml, Cyp2d40, Il1rn, Nfkbia, Jak3, H2-Ab1, Robo1, Cyp2c37, Rbp1, B2m, Icam1, Bcl2l1, Vcam1, Pdgfrb, Mdm2, Fas, Tgfb1, Ccnd2, Dnmt1, Kmt2a, Dnmt3a,
Crkl, Notch2, Cfhr1, Usp15, Ccnd3, Abcb1a, Dnmt3b, Cyp2d11, Trp53, Nqo1, Cyp2c38, Exosc2, Eng, Srsf1, Dis3, Cyp3a41b, Hfe, Gstp3, Bcr, Nras, Akap12, Mtr, Ercc1, Maf, Fcgr3,
Apoe, Lig4, Il1a, Chordc1, Casp6, Igf2r, Cd40lg, Vwf, Fcgr2b, Cyp2d10, Mir150, Il1b, Ercc2, Alb, Arhgap26, Vegfa, Sh2b3, Akt1, Mtrr, Cyp3a11, Gstp1, Gstm1, Abcg3, Mefv, Gstm3,
Cyp2d34, Tert, Irf4, Sparc, Cyp3a41a, Kdm6a, Abcg2, Cd46, Stat5a, Gstm2, Ptpn6, Cd86, Ccn1, Smad4, Abl1, Csf2, Mir17, Agt, Hes1, Abcb1b, Gstp2, Ranbp2, Tyms, Elane, Xrcc5,
Fgfr3, Gstm6, Hk1, Mpl, Cyp2c50, Ace, Tet2, Cyp3a44, Tcn2, Ephx1, Xrcc1, Gfi1, Csf3r, Bcl2l10, Ptpn11, Met, Cyp2c29, Setbp1, Cyp2d22, Mir320, Xrcc4, Cyp1a1, Nono, Cyp2c39, Dido1,
Meis2, Abcc2, Thpo, H19, Dsg2, Cdkn2b, Pramel13, Hmox1, Cyp3a16, Meis3, Meis1, Fasl, Cyp3a13, H2-Aa, Xdh, Epor, Il4ra, Cdkn2a, Irf8, Gstt1, Tfrc, Myc, Cdc42, Ezh2, Spp1,
Tnf, Cpb2, Cyp2d12, Ctla4, Ccnd1, Pecam1, Cyp3a25, Polr1g, Sod2, Pf4, Kras, Tnfrsf10b, Fto, Sipa1

Disease: myeloid neoplasm
A bone marrow cancer that is formed of any one of the bone marrow cells belonging to the granulocytic (neutrophil, eosinophil, basophil), monocytic/macrophage, erythroid, megakaryocytic and mast cell lineages.
Identifier: DOID:0070004
Synonyms: myeloid malignancy; myeloid tumor; myeloproliferative disorder; myeloproliferative disorders
Parent terms: is a bone marrow cancer
Child terms with annotated genes: chronic neutrophilic leukemia (1); erythroleukemia (1); myeloproliferative neoplasm (27); thrombocytosis (13); myelofibrosis (19); myelodysplastic/myeloproliferative neoplasm (18); chronic myeloid leukemia (73); Leukemoid Reaction (1); multiple myeloma (114)
